Organism: Homo sapiens
Source: miEAA, GO Annotations indirect mature

microRNAs (7):
hsa-miR-124-3p, hsa-miR-151a-5p, hsa-miR-186-5p, hsa-miR-302b-5p, hsa-miR-302d-5p, hsa-miR-4668-3p, hsa-miR-548c-3p

microRNA set: histidine transport (GO:0015817)
